Human papillomavirus 138 replication protein (gene: E1)
Homo sapiens, Enrichr library Virus-Host PPI P-HIPSTer 2020

Set type: human proteins that interact, or are predicted to interact, with a virus or viral protein
Resource: http://phipster.org/

Genes (58):
APP ATM BRCA1 CD8A CENPA ELAVL1 ESR1 FN1 GRB2 H2AC1 H2AC11 H2AC12 H2AC14 H2AC18 H2AC20 H2AC25 H2AC4 H2AC6 H2AC7 H2AJ H2AX H2AZ1 H2AZ2 H3-3A H3-4
H3C1 H4C1 HSPA8 MACROH2A1 MSN NPM1 PLS3 PSMD1 RAD23B SFN SIRT1 SRC STAT1 STAT3 SUMO1 SUMO2 TAF6 TAP2 TERF1 TERF2 TK1 TPM1 TPM3 TRIM28 UBC
VCAM1 VCP YWHAB YWHAE YWHAG YWHAH YWHAQ YWHAZ
